measles
Danio rerio, Alliance of Genome Resources disease annotations

A viral infectious disease that results in infection located in skin, has material basis in Measles virus (Morbillivirus hominis), which is transmitted by contact with oronasal secretions, or semen of an infected person. The infection has symptom fever, has symptom cough, has symptom coryza, has symptom conjunctivitis, and has symptom maculopapular, erythematous rash.

Identifier: DOID:8622
Synonyms: morbilli; rubeola
Parent terms: is a Morbillivirus Infections
Child terms with annotated genes: subacute sclerosing panencephalitis (2)
Evidence codes: IEA electronic annotation

Associated genes (2):
- b2m (beta-2-microglobulin): marker via orthology, IEA based on B2M (Hsa)
- zmp:0000001138 (zmp:0000001138): marker via orthology, IEA based on B2M (Hsa)

Further genes annotated to more specific terms (2):
tyrobp, ace
